primary ovarian insufficiency 15
Drosophila melanogaster, Alliance of Genome Resources disease annotations

A primary ovarian insufficiency that is characterized by onset of oligomenorrhea in the third decade of life, with small ovaries, reduced number of follicles, and elevated gonadotropic hormones and that has material basis in homozygous mutation in the FANCM gene on chromosome 14q21.

Identifier: DOID:0080872
Synonyms: POF15; premature ovarian failure 15
Parent terms: is a autosomal recessive disease; is a primary ovarian insufficiency
Evidence codes: IEA electronic annotation

Associated genes (1):
- Fancm (Fanconi anemia group M helicase): implicated via orthology, IEA based on FANCM (Hsa)
